Organism: Mus musculus
Source: miEAA, GO Annotations indirect mature

microRNAs (5):
- mmu-miR-362-3p
- mmu-miR-361-5p
- mmu-miR-329-3p
- mmu-miR-717
- mmu-miR-3097-3p

microRNA set: endodeoxyribonuclease activity, producing 5'-phosphomonoesters (GO:0016888)
